grb7
Homo sapiens, Harmonizome dataset GeneRIF Biological Term Annotations

growth factor receptor-bound protein 7. The product of this gene belongs to a small family of adapter proteins that are known to interact with a number of receptor tyrosine kinases and signaling molecules. This gene encodes a growth factor receptor-binding protein that interacts with epidermal growth factor receptor (EGFR) and ephrin receptors. The protein plays a role in the integrin signaling pathway and cell migration by binding with focal adhesion kinase (FAK). Several transcript variants encoding two different isoforms have been found for this gene. [provided by RefSeq, Jun 2011] (NCBI Entrez Gene Database, 2886)

Set type: biological term
Association: gene-biological term associations from literature-supported statements describing functions of genes
Measurement: association by literature curation

Genes (13):
ERBB2 PTK2 PGAP3 GRB14 LY6G6F GRB10 EFNB1 FLNA GRB7 MIEN1 GRB2 HAX1 CSH1
